Organism: Rattus norvegicus
Source: miEAA, miRBase Seed family mature

microRNAs (1):
rno-miR-195-3p

microRNA set: CAAUAUU
